# WAY-296542

Organism: Homo sapiens
Source: Probes & Drugs

Targets (5):
- NPSR1 (neuropeptide S receptor 1): biochemical pActivity 5.0
- LMNA (lamin A/C): biochemical pActivity 5.4
- FFP: biochemical pActivity 5.05
- RORC (RAR related orphan receptor C): biochemical pActivity 4.45
- MAPT (microtubule associated protein tau): biochemical pActivity 4.92
